microRNA set: suckling behavior (GO:0001967)
Species: Mus musculus
Database: miEAA, GO Annotations indirect mature

microRNAs (72):
- mmu-miR-5135
- mmu-miR-466n-5p
- mmu-miR-709
- mmu-miR-181a-5p
- mmu-miR-876-5p
- mmu-miR-216a-5p
- mmu-miR-298-5p
- mmu-miR-292a-5p
- mmu-miR-706
- mmu-miR-882
- mmu-miR-425-5p
- mmu-miR-362-3p
- mmu-miR-190a-5p
- mmu-miR-20a-5p
- mmu-miR-466i-5p
- mmu-miR-200b-3p
- mmu-miR-5101
- mmu-miR-7b-5p
- mmu-miR-1192
- mmu-miR-669e-5p
- mmu-miR-34b-5p
- mmu-miR-495-3p
- mmu-miR-1199-5p
- mmu-miR-10a-5p
- mmu-miR-17-5p
- mmu-miR-665-3p
- mmu-miR-677-5p
- mmu-miR-135a-5p
- mmu-miR-26a-5p
- mmu-miR-466j
- mmu-miR-290a-5p
- mmu-miR-466m-5p
- mmu-miR-1a-3p
- mmu-miR-3082-5p
- mmu-miR-804
- mmu-miR-15a-5p
- mmu-miR-494-3p
- mmu-miR-223-3p
- mmu-miR-3473a
- mmu-miR-339-5p
- mmu-miR-466h-5p
- mmu-miR-692
- mmu-miR-10b-5p
- mmu-miR-466i-3p
- mmu-miR-340-5p
- mmu-miR-466e-5p
- mmu-miR-185-5p
- mmu-miR-125a-3p
- mmu-miR-329-3p
- mmu-miR-24-3p
- mmu-miR-466d-5p
- mmu-miR-541-5p
- mmu-miR-297a-5p
- mmu-miR-1195
- mmu-miR-466k
- mmu-miR-216b-5p
- mmu-miR-335-3p
- mmu-miR-669m-5p
- mmu-miR-1187
- mmu-miR-363-3p
- mmu-miR-106a-5p
- mmu-miR-466p-5p
- mmu-miR-301b-3p
- mmu-miR-3089-5p
- mmu-miR-669c-5p
- mmu-miR-431-5p
- mmu-miR-204-5p
- mmu-miR-16-5p
- mmu-miR-9-5p
- mmu-miR-760-5p
- mmu-miR-466a-5p
- mmu-miR-466l-5p
